# ZNF225 (zinc finger protein 225)

Organism: Homo sapiens
Source: ChEA3 tissue library, colon
Content: genes co-expressed with the factor in samples of this tissue

Co-expressed genes (300):
RILPL1, PCDHA4, MCF2L2, ZKSCAN3, RP5-1000K24.2, TOGARAM2, CFAP251, ZNF445, TCAF2, TMC2, CYB5R5, PGBD4, SLC1A6, KIR3DX1, CPAMD8, ZNF493, CLN5, PPP5D1P, CCDC144A, KLRD1, SLC7A14, SRD5A1, YWHAQP5, HTN1, FAM228B,
CFAP221, FGF13, CACNA1A, PLEKHD1, ZNF382, TTC7B, MGAT4C, CCDC122, SSTR2, LCLAT1, UNC13C, ADAM32, CYP1A2, KIN, OLA1P3, SCRG1, L2HGDH, MORN3, CFAP69, GLB1L3, TEX35, PLA2G2C, ZFP42, ZNF419, ZSCAN30,
ZYG11A, KCNA7, TCTN1, CYP4F8, FBXO15, ZC3H11D, DRC8, RP11-484L7.2, LDHAL6CP, SPATA6L, EFCAB6, CFAP74, GALR1, PKD1L2, ADGRD2, ZNF667, VWA5B1, ACBD7, CASP14, ZNF626, BSND, DENND2C, C2orf81, CSMD3, ZFP14,
INTU, SEC14L6, C2CD3, SCD5, KIF6, HNRNPA1P54, NPFFR1, CCL16, GPR137C, ZNF527, SPTLC3, TTC34, PARP15, ERVW-1, OPRM1, FAM227A, RP11-169L17.3, USP8, LINC02898, GYG2P1, GTF2IP7, SAG, ZNF891, ORC6, TMPRSS11B,
SLC36A2, GLIPR1L2, SLC4A5, CCDC169, RP11-58E21.1, KYNU, TMEM213, AP002962.1, ZNF780A, NXNL2, CACNG8, C12orf60, CTD-2554C21.2, TBC1D7, KCNB1, CACNB4, CHRNB4, CFAP107, RP11-386I23.1, SLC19A4P, ZNF333, MTRFR, NEK5, BEND2, ARHGAP22,
POU5F2, RP11-624J6.2, ZNF562, ZNF716, ZDHHC15, AP003068.18, ADCY2, CTCFL, RBM22P2, ST8SIA5, KCNG4, TNFRSF9, CYP27C1, MTO1, TCF23, RP11-99A14.1, MAGI2, ADAMTS16, PLEKHA5, GNRHR2, ZNF826P, RP11-111M22.2, CCDC30, ZNF675, TRMT9B,
CDH18, RP11-583F2.1, CRPPA, C2orf92, ZNF99, ZNF26, RHD, ZNF37BP, KCNV1, DYNAP, HTRA4, EPPIN, PGBD2, TPH2, AP006285.1, AP006285.2, CYP46A1, SHISA9, ZNF480, TRAPPC3L, ZFP82, PDZD7, PINLYP, SLFN12L, SLITRK5,
RP11-307A17.2, CEP89, CD300LD, PLA2G4D, SFXN2, RPS4XP5, SRARP, ZBTB8B, PLEKHA1, ZNF542P, GRM6, POTEC, RP11-402K9.1, SLC35E3, SULT1C5P, WHAMMP2, RPH3A, CDKL5, MYLK3, CDH7, DNAL1, NANOG, AC008072.1, XKR5, PRND,
CLLU1, AP4S1, FBXO48, EYS, XRCC2, NFX1, HTN3, RAD51D, ZNF774, KLF8, TEX9, CNR2, CNDP1, SLC36A3, FAM221A, CSPG4P12, AKR1B15, TMEM78, SLC4A8, CEP126, CEACAM22P, PRDM14, PDE11A, FAM241A, ZNF713,
ORC4, TECRL, RGSL1, SLC24A2, PABPC1P11, EML6, OR7D2, TSPAN10, BTBD7P1, NWD1, A2ML1, OR11A1, RP11-809N15.3, TIGD1, COL28A1, P2RX5-TAX1BP3, WTIP, SLC9A4, ASB3, CIMIP5, SLC16A7, ZNF383, SLC16A10, ARHGAP28, RP11-454F8.2,
MTCO3P21, GADL1, NTRK3, ACOXL, EFCAB12, RP11-586D19.1, UNC80, TMEM192, ZNF37A, ASPA, GRM1, KAT7, IQCF3, PUS7L, KIAA2012, ZNF726, ZNF568, RP11-453N18.1, CORIN, ZIK1P1, AC009060.1, RP11-354K4.1, MLANA, CCDC38, LGI1,
TPTE2P2, MYO15A, FTO, NOS1, TP63, CCDC144BP, ZNHIT3, NABP1, AC008132.13, CFL1P1, PATE2, AC110926.4, ANKRD20A19P, SCAND2P, ANKRD30B, CDK4P1, CCDC125, CTD-2206N4.4, OPA3, S100PBP, ABRAXAS1, CFAP92, DNAH11, PCDHA9, ZNF670-ZNF695
